Gene list: abnormal gonial bone morphology
Species: Mus musculus (genes given as human orthologs)
Database: Harmonizome dataset MPO Gene-Phenotype Associations
Description: any structural anomaly of the investing bone that lies on the surface of the malleus (Mammalian Phenotype Ontology, MP_0008380)
Link: http://www.informatics.jax.org/searches/Phat.cgi?id=MP:0008380
Set type: phenotype
Association: gene-phenotype associations from phenotyping studies of knockout mice
Measurement: association by various assays depending on phenotype

Genes (12):
PITX1, FOXC2, TSHZ1, HOXA2, HAND2, HMX1, EDNRA, PRRX1, DLX6, FGFR1, DLX5, NKX3-2
